# mitotic spindle disassembly

Organism: Arabidopsis thaliana
Source: Gene Ontology annotations
Aspect: biological process
Evidence codes: IBA biological aspect of ancestor

The controlled breakdown of the spindle during a mitotic cell cycle.

Genes annotated directly (3):
- AtCDC48C (ATPase, AAA-type, CDC48 protein): involved in, IBA
- CDC48 (cell division cycle 48): involved in, IBA
- AtCDC48B (ATPase, AAA-type, CDC48 protein): involved in, IBA

Identifier: GO:0051228
Synonyms: mitotic spindle breakdown; mitotic spindle catabolism; mitotic spindle degradation; spindle breakdown during mitosis; spindle degradation during mitosis; spindle disassembly during mitosis
Parent terms: is a mitotic spindle organization; is a spindle disassembly
